Transcription factor: Hnf4a (hepatocyte nuclear factor 4, alpha)
Species: Rattus norvegicus
Database: TransmiR v3, literature

Activated microRNAs (1):
- rno-mir-122: PMID 24388909
